# SB-725317

Organism: Homo sapiens
Source: Probes & Drugs

Targets (9):
- GSK3A (glycogen synthase kinase 3 alpha): inhibitor; biochemical pActivity 7.89
- CDK2 (cyclin dependent kinase 2): inhibitor; biochemical pActivity 8.3
- PRKAG1 (protein kinase AMP-activated non-catalytic subunit gamma 1): inhibitor; biochemical pActivity 5.79
- TAOK1 (TAO kinase 1): inhibitor; biochemical pActivity 5.74
- AKT2 (AKT serine/threonine kinase 2): inhibitor; biochemical pActivity 5.62
- PIM2 (Pim-2 proto-oncogene, serine/threonine kinase): inhibitor; biochemical pActivity 6.11
- EIF2AK1 (eukaryotic translation initiation factor 2 alpha kinase 1): inhibitor; biochemical pActivity 6.29
- GRK2 (G protein-coupled receptor kinase 2): inhibitor; biochemical pActivity 5.71
- GSK3B (glycogen synthase kinase 3 beta): inhibitor; biochemical pActivity 7.37
